Disease: SHORT syndrome
Species: Rattus norvegicus
Database: Alliance of Genome Resources disease annotations
Description: A syndrome of multiple anomalies whose name stands for short stature, hyperextensibility of joints, ocular depression, Rieger anomaly and teething delay which, along with mild intrauterine growth restriction, partial lipodystrophy, delayed bone age, hernias and progeroid appearance, that has material basis in heterozygous mutation in the PIK3R1 gene on chromosome 5q13.
Identifier: DOID:0111454
Synonyms: Aarskog-Ose-Pande syndrome; lipodystrophy-Rieger anomaly-diabetes syndrome; partial lipodystrophy with Rieger anomaly and short stature; Rieger anomaly-partial lipodystrophy syndrome; short stature, hyperextensibility, hernia, ocular depression, rieger anomaly, and teething delay
Parent terms: is a autosomal dominant disease; is a hypercalcemia; is a nephrocalcinosis; is a syndrome; is a Growth Disorders
Evidence codes: IEA electronic annotation

Associated genes (1):
- Pik3r1 (phosphoinositide-3-kinase regulatory subunit 1): implicated via orthology, IEA based on PIK3R1 (Hsa), Pik3r1 (Mmu)
